SREBP signaling pathway
Homo sapiens, Gene Ontology annotations

The series of molecular signals from the endoplasmic reticulum to the nucleus generated as a consequence of decreased levels of one or more sterols (and in some yeast, changes in oxygen levels) and which proceeds through activation of a sterol response element binding transcription factor (SREBP) to result in up-regulation of target gene transcription.

Identifier: GO:0032933
Synonyms: endoplasmic reticulum to nucleus sterol response pathway; endoplasmic reticulum-nuclear sterol response pathway; ER to nucleus sterol response pathway; ER-nuclear sterol response pathway; positive regulation of sterol regulatory element binding protein target gene transcription; positive regulation of sterol regulatory element binding protein target gene transcription involved in sterol depletion response
Parent terms: is a ER-nucleus signaling pathway; is a cellular response to sterol depletion
Aspect: biological process
Evidence codes: IBA biological aspect of ancestor; IDA direct assay; IEA electronic annotation; IMP mutant phenotype

Genes annotated directly (8):
- ARHGEF10L (Rho guanine nucleotide exchange factor 10 like): involved in, IDA PMID:16112081; IBA
- ERLIN1 (ER lipid raft associated 1): involved in, IMP PMID:24217618; IBA; IEA
- ERLIN2 (ER lipid raft associated 2): involved in, IMP PMID:24217618; IBA; IEA
- INSIG1 (insulin induced gene 1): involved in, IDA PMID:12242332; IDA PMID:32322062; IBA
- INSIG2 (insulin induced gene 2): involved in, IDA PMID:12242332; IDA PMID:17428920; IDA PMID:32322062; IBA
- SCAP (SREBF chaperone): involved in, IMP PMID:11726962; IDA PMID:32322062; IEA; IBA
- SREBF1 (sterol regulatory element binding transcription factor 1): involved in, IDA PMID:27614840; IMP PMID:27614840; IDA PMID:32322062; IEA
- SREBF2 (sterol regulatory element binding transcription factor 2): involved in, IDA PMID:27614840; IMP PMID:27614840; IDA PMID:32322062; IEA
